TIMP4 (Homo sapiens): relations recorded in curated interaction databases

TIMP4 interacts with COL14A1 (BioGRID) [PMID 33961781]; CORO1C (BioGRID) [PMID 31677819]; ERRFI1 (BioGRID) [PMID 20351267]; MMP14 (BioGRID/HPRD) [PMID 11178970, 31677819]; MMP2 (BioGRID/HPRD) [PMID 9182583, 12374789].